scabellum
Drosophila melanogaster, FlyBase phenotype annotations (phenotypic class, or the anatomical structure affected)

Proximal-most segment of the haltere.

Identifier: FBbt:00004786
Synonyms: haltere knob
Parent terms: is a appendage segment; part of haltere

Genes whose perturbation gives this phenotype (1):
- ash2 (absent, small, or homeotic discs 2): ash2<6> PMID:8555105
